Organism: Homo sapiens
Source: Enrichr library DepMap CRISPR GeneDependency CellLines 2023
Set type: genes whose CRISPR knockout reduces the fitness of a cancer cell line
Resource: https://depmap.org/

Genes (429):
CA5A, NDUFB6, HOXC11, CHKA, HYI, KRABD5, UQCRQ, ARHGAP27, RHBDF1, NISCH, PAGR1, MRPS35, WDR73, POLR3D, ENDOG, CYC1, MYO9B, ANKRD11, DDX19A, MCMBP, AP2B1, MRPS25, CHD8, FLII, PRDX2,
NFYA, DHX35, METTL1, RSPH9, SOX2, TOR1AIP2, BRPF1, NFKBIE, CFDP1, GLRX5, COX11, ESPN, POLR1G, INHBE, TIPRL, EIF5B, COXFA4, NFRKB, SLC39A10, PDSS1, H1-2, MRPS18C, USP18, C18ORF21, MINDY2,
NDUFA6, COX10, AARS2, CASP9, SUCLA2, UBA5, PABIR1, JUNB, TFAP4, NEUROD1, SKIL, P3H1, UBE2V1, OR1E2, AKTIP, TADA3, NDUFC1, FUS, CFAP57, PPIH, COP1, WAPL, SDHAF1, COMT, RBM33,
LENG8, UBA6, ASCC3, CHCHD10, ARF6, GAS2L2, TNPO1, NGLY1, HOXB6, RSRC2, LIN9, NFU1, MARK2, ATXN2L, NAF1, STX10, CIT, MRPL19, SGPP1, SACK1E, KRAS, CUL2, GART, TFPT, SNAP29,
MRPS18B, KXD1, PARN, MRPL46, RNH1, TRIM9, GALE, LIN54, NDUFA8, RANBP1, FBXO11, SUZ12, NIPBL, BRCA1, COX6B1, SMARCC1, PTBP1, NASP, UQCRB, MRPS30, GFM1, DNLZ, ZRANB2, HJV, GPATCH1,
LIAS, COX4I1, CCDC12, PNISR, ATIC, DLD, TAFAZZIN, DROSHA, TLE3, CTDSPL2, VPS4A, TM2D3, ATP5ME, SAMD4B, COQ2, PEX1, HARS2, MRPL28, UBR5, LAGE3, NABP2, NME2, RBSN, SOWAHC, IMPDH2,
C1QBP, RPL41, VTI1B, SMIM7, SETDB1, COX18, CNIH4, LSM12, FPGS, HNF1A, NDUFAF3, DPM2, SDHAF2, GON4L, MRPS2, TOR2A, SMIM3, DUSP4, MAPK1, YPEL1, OR7G1, SLC7A1, OR4K1, TAF6L, CTAGE9,
CBX1, BARD1, RCOR2, MRPL15, WAC, SMURF1, NFE2L1, MIB1, TMEM127, FAR2, RCC1L, MRPL51, IPPK, ALG5, SSBP3, SAP130, MTRFR, MRPL18, ISCA1, CDK2AP2, RNF123, PRKRIP1, HNRNPD, TADA2A, HUS1,
RFK, MRPS28, RBM47, SOX4, CD276, TKT, YEATS2, SREK1, MRPL24, KMT2D, MBTD1, DDX1, MRPL14, TAF5L, PAX5, HECTD1, AHCYL1, MRPL58, DNAI7, LSM14A, KAT2A, ZFR, STAG2, RTN4IP1, EP300,
FOSL1, SDF2L1, WARS2, CIAO2A, MARCHF9, SDHB, USP17L13, USP24, MRPL17, TCF12, PLIN4, STAT5A, TIMM17A, NDUFA13, NDUFB5, MRPL2, NDUFS2, UTP14A, NRDC, DNAJA1, KATNB1, BRAT1, ATXN10, BRMS1, COA7,
SLC7A5, ADRM1, BCS1L, HSP90AA1, LGALS7B, MRPL44, GOLGA6B, DDX17, RPUSD4, MTRF1L, MED10, ARF1, SSX5, OR10A4, BET1, XPR1, RELA, ABHD11, MRPL47, TRIM61, MRPS9, ZNF593, UFL1, CCDC32, PRCC,
BRCA2, MKI67, RAB5C, COX6C, NAMPT, DDX28, MRPL20, CLK2, SPIC, CPAMD8, COA5, HEXIM1, MRPL12, GOLGA6D, SINHCAF, HAPSTR1, RARS2, PPP6C, UXS1, NDUFB4, DET1, KMT2A, NUTM2A, ERAL1, MRPL50,
HNRNPA1, NDUFAF2, BAP1, LENG1, SLC3A2, SLC4A7, LLPH, ZNF511, FBLIM1, OR4N2, NXT1, CREBBP, PIK3R4, FOXA2, EXOC8, PSMG1, TMCO6, LIG1, MRPS26, SLC2A1, PFAS, AURKAIP1, AQP7, JMJD6, ZC3HC1,
FAM50A, ZNF322, SVBP, NDUFA2, COIL, STARD7, CASC3, ATP2B1, GCSH, FAM117A, DDA1, NDUFB8, KIAA2013, DNAJB6, RFC1, C1D, SDHA, DUXA, ABHD17A, MZT2A, MPV17L2, CNOT9, PTMS, BIRC6, ITPK1,
DLST, MEN1, EDC4, DICER1, PCSK9, SETD2, TMEM167A, TMX2, SCYL1, FARS2, COASY, TDP2, RHOF, YIPF3, BBLN, H2BC26, MRPS6, TIMMDC1, TYRO3, HOXC10, ZC3H13, ZNF622, RAF1, MKRN1, APC,
NDUFB11, MAP1LC3B, SLMAP, ADSS2, KLF16, HNRNPF, CHCHD3, TCERG1, PPP1R1A, MRPS7, HMGN1, REV3L, MTHFD1, ZNF658, METTL17, AMBRA1, NUDT16L1, CEBPA, MT2A, MRPS15, SPATA31A7, XRCC1, NFATC2IP, RPIA, UQCR11,
KIDINS220, EXOC2, NDUFS3, SMS, IRS2, POLR2M, EPC2, SNRNP48, RBM10, UAP1, MEAF6, UFM1, ZFC3H1, KLF5, SNRPA, MICOS10, NDUFAF4, TSEN34, ZNF273, SUGP2, OR4C46, CRYGD, ATP23, USF2, ATP5MC1,
FKBP1A, TMEM242, KPNA2, SFTA2

Gene set: NCI-H727
